Organism: Rattus norvegicus
Source: Reactome, Enrichment Map gene sets
Note: members projected from human orthologs

Genes (109):
- AABR07034730.2
- AABR07058479.1
- AABR07060971.1
- AABR07061001.1
- AABR07065782.1
- AABR07065808.1
- AABR07065812.2
- AABR07065813.1
- Alb (albumin)
- Ambp (alpha-1-microglobulin/bikunin precursor)
- Apoa1 (apolipoprotein A1)
- Apol11a (apolipoprotein L11a)
- Apol2 (apolipoprotein L2)
- Apol7al1 (apolipoprotein L7a like 1)
- Apol7bl1 (apolipoprotein L7b like 1)
- Apol9a (apolipoprotein L9a)
- Cd163 (CD163 molecule)
- ENSRNOG00000062324
- ENSRNOG00000062682
- ENSRNOG00000062762
- ENSRNOG00000062853
- ENSRNOG00000062915
- ENSRNOG00000062976
- ENSRNOG00000063148
- ENSRNOG00000063329
- ENSRNOG00000063340
- ENSRNOG00000063341
- ENSRNOG00000063422
- ENSRNOG00000063550
- ENSRNOG00000063572
- ENSRNOG00000063707
- ENSRNOG00000063791
- ENSRNOG00000064041
- ENSRNOG00000064061
- ENSRNOG00000064085
- ENSRNOG00000064245
- ENSRNOG00000064481
- ENSRNOG00000064582
- ENSRNOG00000065160
- ENSRNOG00000065181
- ENSRNOG00000065237
- ENSRNOG00000065406
- ENSRNOG00000065564
- ENSRNOG00000065629
- ENSRNOG00000065670
- ENSRNOG00000065675
- ENSRNOG00000065690
- ENSRNOG00000065855
- ENSRNOG00000066010
- ENSRNOG00000066072
- ENSRNOG00000066203
- ENSRNOG00000066380
- ENSRNOG00000066406
- ENSRNOG00000066431
- ENSRNOG00000066785
- ENSRNOG00000066812
- ENSRNOG00000066814
- ENSRNOG00000066904
- ENSRNOG00000066922
- ENSRNOG00000066926
- ENSRNOG00000066971
- ENSRNOG00000067010
- ENSRNOG00000067025
- ENSRNOG00000067233
- ENSRNOG00000067273
- ENSRNOG00000067516
- ENSRNOG00000067603
- ENSRNOG00000067643
- ENSRNOG00000067679
- ENSRNOG00000067883
- ENSRNOG00000068055
- ENSRNOG00000068059
- ENSRNOG00000068381
- ENSRNOG00000068499
- ENSRNOG00000068847
- ENSRNOG00000069193
- ENSRNOG00000069427
- ENSRNOG00000069491
- ENSRNOG00000069766
- ENSRNOG00000069828
- ENSRNOG00000069901
- ENSRNOG00000069940
- ENSRNOG00000070091
- ENSRNOG00000070192
- ENSRNOG00000070244
- ENSRNOG00000070247
- ENSRNOG00000070810
- ENSRNOG00000070812
- ENSRNOG00000070816
- ENSRNOG00000070832
- ENSRNOG00000070933
- ENSRNOG00000071049
- ENSRNOG00000071091
- Hba1
- Hbb-b1 (hemoglobin, beta adult major chain)
- Hp (haptoglobin)
- Hpx (hemopexin)
- Ighl4 (immunoglobulin heavy chain like 4)
- Igkv2-112l1 (immunoglobulin kappa variable 2-112 like 1)
- Igkv8-30l1 (immunoglobulin kappa chain variable 8-30 like 1)
- Igkvl-ps6 (immunoglobulin kappa variable like, pseudogene 6)
- Igkvl10 (immunoglobulin kappa variable like 10)
- Igkvl12 (immunoglobulin kappa variable like 12)
- Igkvl13 (immunoglobulin kappa variable like 13)
- Iglc1 (immunoglobulin lambda constant 1)
- Igll1 (immunoglobulin lambda-like polypeptide 1)
- Jchain (joining chain of multimeric IgA and IgM)
- LOC120093819 (apolipoprotein L3-like)
- Lrp1 (LDL receptor related protein 1)

Pathway: Scavenging of heme from plasma
Identifier: R-RNO-2168880.1
